Organism: Pseudomonas putida KT2440
Source: iModulonDB, dataset precise321
Method: independent component analysis of an RNA expression compendium
Expression variance explained: 4.89%

Member genes:
- PP_1110: serine acetyltransferase [Amino acid transport and metabolism]
- PP_1111: putative Synthetase [Function unknown]
- PP_1112: conserved membrane protein of unknown function [Amino acid transport and metabolism]
- pykA (PP_1362): pyruvate kinase II [Carbohydrate transport and metabolism]
- gcd (PP_1444): quinoprotein glucose dehydrogenase [Carbohydrate transport and metabolism]
- pgi-I (PP_1808): glucose-6-phosphate isomerase [Nucleotide transport and metabolism]
- PP_1820: Benzoate transport protein [Secondary metabolites biosynthesis, transport, and catabolism]
- PP_3405: conserved membrane protein of unknown function [Amino acid transport and metabolism]
- catA-I (PP_3713): catechol 1,2-dioxygenase [Secondary metabolites biosynthesis, transport, and catabolism]
- pgi-II (PP_4701): glucose-6-phosphate isomerase [Nucleotide transport and metabolism]

iModulon: Genomic-1 iModulon
Function: Muconate production study
Category: Genomic
